# immunodeficiency 36

Organism: Danio rerio
Source: Alliance of Genome Resources disease annotations
Evidence codes: IEA electronic annotation

A combined T cell and B cell immunodeficiency characterized by infantile or childhood onset of recurrent bacterial respiratory tract infections, lymphoproliferation, variable antibody deficiency (sometimes with hyper IgM), chronic viral infection (EBV, CMV), and autoimmunity that has material basis in heterozygous mutation in the PIK3R1 gene on chromosome 5q13.

Associated genes (1):
- pik3r1 (phosphoinositide-3-kinase, regulatory subunit 1 (alpha)): implicated via orthology, IEA based on PIK3R1 (Hsa)

Identifier: DOID:0111949
Synonyms: activated phosphoinositide 3-kinase delta syndrome 2; activated PI3K-delta syndrome 2; APDS2; IMD36; immunodeficiency-36 with lymphoproliferation
Parent terms: is a autosomal dominant disease; is a combined T cell and B cell immunodeficiency
